Organism: Mycobacterium tuberculosis H37Rv
Source: iModulonDB, dataset modulome
Method: independent component analysis of an RNA expression compendium
Expression variance explained: 0.14%

Member genes:
- Rv0378: hypothetical protein
- Rv1116: hypothetical protein
- Rv1954c: hypothetical protein

iModulon: SG_12 iModulon
Function: Single Gene iModulon 12
Category: Single Gene
Overlap with the known regulon: precision 0%, recall 0%
